# respiratory failure

Organism: Mus musculus
Source: Mouse Genome Informatics, Mammalian Phenotype annotations of single-gene genotypes

cessation of or failure to commence breathing

Genes whose perturbation gives this phenotype (167):
- Atp1a2: Atp1a2<tm2Kwk>/Atp1a2<tm2Kwk> PMID:15564586
- Tcof1: Tcof1<tm1Mjd>/Tcof1<+> PMID:10888597; Tcof1<tm1Mjd>/Tcof1<+> PMID:16938878
- Igf1: Igf1<tm2.1Nros>/Igf1<tm2.1Nros> PMID:20382057
- Robo1: Robo1<tm1Phr>/Robo1<tm1Phr> PMID:11734623
- Slc12a5: Slc12a5<tm1Tjj>/Slc12a5<tm1Tjj> PMID:11395011
- Hat1: Hat1<tm1.1Mrpa>/Hat1<tm1.1Mrpa> PMID:23754951
- Clip3: Clip3<tm1.1Ics>/Clip3<tm1.1Ics> PMID:23482493
- Slc23a2: Slc23a2<tm1Nbm>/Slc23a2<tm1Nbm> PMID:11984597
- Dph1: Dph1<tm1Bhr>/Dph1<tm1Bhr> PMID:14744934; Dph1<tm2Bhr>/Dph1<tm2Bhr> PMID:14744934
- Top2b: Top2b<tm1Jcw>/Top2b<tm1Jcw> PMID:10615047; Top2b<tm2.1Jcw>/Top2b<tm2.1Jcw> PMID:12773624
- Celsr3: Celsr3<tm1Agof>/Celsr3<tm1Agof> PMID:15778712
- Slc5a7: Slc5a7<tm1Rbl>/Slc5a7<tm1Rbl> PMID:15173594
- Skor2: Skor2<Tn(sb-Tyr)1799B.CA7BOve>/Skor2<Tn(sb-Tyr)1799B.CA7BOve>; Skor2<Tn(sb-Tyr)1799B.CA7Ove>/Skor2<Tn(sb-Tyr)1799B.CA7Ove> PMID:21937600; Skor2<Tn(sb-Tyr)1799B.CA3Ove>/Skor2<Tn(sb-Tyr)1799B.CA3Ove> PMID:21937600
- Xrcc2: Xrcc2<tm1Jtk>/Xrcc2<tm1Jtk> PMID:11118202
- Nmnat2: Nmnat2<Gt(EUCE0262a08)Hmgu>/Nmnat2<Gt(EUCE0262a08)Hmgu> PMID:23082226; Nmnat2<Tn(sb-Tyr)2172.P9KK4BOve>/Nmnat2<Tn(sb-Tyr)2172.P9KK4BOve> PMID:23082226
- Dis3l2: Dis3l2<em1Jtm>/Dis3l2<em1Jtm> PMID:29950491; Dis3l2<em3Jtm>/Dis3l2<em3Jtm> PMID:29950491
- Trps1: Trps1<tm1.1Shiv>/Trps1<tm1.1Shiv> PMID:12446778
- Insm1: Insm1<tm1Cbm>/Insm1<tm1Cbm> PMID:16951258
- Irx1: Irx1<tm1(KOMP)Vlcg>/Irx1<tm1(KOMP)Vlcg> PMID:28746823
- Slc32a1: Slc32a1<tm1Yyan>/Slc32a1<tm1Yyan> PMID:17418495; Slc32a1<tm1.1Bgc>/Slc32a1<tm1.1Bgc> PMID:20333300
- Dhcr7: Dhcr7<tm1Gst>/Dhcr7<tm1Gst> PMID:11560960
- Pkhd1 (polycystic kidney and hepatic disease 1): Pkhd1<tm1.1Ggg>/Pkhd1<tm1.1Ggg> PMID:17575307
- Meg3 (maternally expressed 3): Meg3<tm1Itl>/Meg3<+> PMID:20610486
- Tlx3 (T cell leukemia, homeobox 3): Tlx3<tm1Sjk>/Tlx3<tm1Sjk> PMID:10700185
- srt: srt/srt PMID:11818962
- Col11a1: Col11a1<cho>/Col11a1<cho> PMID:4100752
- Flnc (filamin C, gamma): Flnc<tm1Lmk>/Flnc<tm1Lmk> PMID:16914736
- Hspa5: Hspa5<baffled>/Hspa5<baffled> PMID:22821687
- Ihh (Indian hedgehog): Ihh<tm1Amc>/Ihh<tm1Amc> PMID:10465785
- Nkx2-1: Nkx2-1<tm1Jaw>/Nkx2-1<tm1Jaw> PMID:12829717; Nkx2-1<tm2Rdl>/Nkx2-1<tm2Rdl> PMID:21345181; Nkx2-1<tm3Rdl>/Nkx2-1<tm3Rdl> PMID:21345181; 1 more
- Lmnb2: Lmnb2<tm1Yxz>/Lmnb2<tm1Yxz> PMID:22116031
- Cpeb2: Cpeb2<tm1.2Yshu>/Cpeb2<tm1.2Yshu> PMID:27810937
- Tmem38b: Tmem38b<tm1Hta>/Tmem38b<tm1Hta> PMID:19515693
- Epas1: Epas1<tm1Pec>/Epas1<tm1Pec> PMID:12053176
- Ecel1: Ecel1<tm1Jroh>/Ecel1<tm1Jroh> PMID:10400672; Ecel1<tm1Hiki>/Ecel1<tm1Hiki> PMID:20484637; Ecel1<em1Hiki>/Ecel1<em1Hiki> PMID:26951213
- Hoxa1: Hoxa1<tm1Ipc>/Hoxa1<tm1Ipc> PMID:1680563
- Lrp2: Lrp2<tm1Her>/Lrp2<tm1Her> PMID:8710893
- Bag6: Bag6<tm1Pmc>/Bag6<tm1Pmc> PMID:16287848
- Glce (glucuronyl C5-epimerase): Glce<tm1Jpli>/Glce<tm1Jpli> PMID:12788935
- Spag17: Spag17<tm1d(KOMP)Wtsi>/Spag17<tm1d(KOMP)Wtsi> PMID:23418344
- Kif1b: Kif1b<tm1Noh>/Kif1b<tm1Noh> PMID:11389829
- Oga: Oga<Gt(YTC085)Byg>/Oga<Gt(YTC085)Byg> PMID:22314054
- Phox2b: Phox2b<tm2Jbr>/Phox2b<+> PMID:18198276
- Atp2a1: Atp2a1<tm1Dhm>/Atp2a1<tm1Dhm> PMID:12556521
- Pbx3: Pbx3<tm1Mlc>/Pbx3<tm1Mlc> PMID:15466398
- Isl2: Isl2<tm3.1(Mnx1-Lhx3)Slp>/Isl2<+> PMID:10952312
- Raf1: Raf1<tm1Zim>/Raf1<tm1Zim> PMID:9767153
- Polb: Polb<tm1Koy>/Polb<tm1Koy> PMID:10716939
- Fgfr2 (fibroblast growth factor receptor 2): Fgfr2<tm4Lni>/Fgfr2<tm4Lni> PMID:15316116
- Tbce: Tbce<pmn>/Tbce<pmn> PMID:1641039
- Zswim8: Zswim8<em1Jtm>/Zswim8<em1Jtm> PMID:37553261
- Ccn2: Ccn2<tm1Kml>/Ccn2<tm1Kml> PMID:12736220; Ccn2<tm1Mga>/Ccn2<tm1Mga> PMID:19131512
- Elk3: Elk3<tm1Wlyk>/Elk3<tm1Wlyk> PMID:11566878
- Erbb2: Erbb2<tm4(Erbb2)Mul>/Erbb2<tm1Haus> PMID:15496447; Erbb2<tm6(Erbb2)Mul>/Erbb2<tm1Haus> PMID:15496447; Erbb2<tm7(Erbb2)Mul>/Erbb2<tm1Haus> PMID:15496447
- Lyz2: Lyz2<tm1(HBEGF)Mtka>/Lyz2<+> PMID:17404282
- Myf5: Myf5<tm1Jae>/Myf5<tm1Jae> PMID:1423602
- Pkdcc: Pkdcc<tm1.1Mask>/Pkdcc<tm1.1Mask> PMID:19465597; Pkdcc<tm1.2Azun>/Pkdcc<tm1.2Azun> PMID:23792766
- Egfr: Egfr<tm1Rdk>/Egfr<tm1Rdk> PMID:9205141
- Sox6: Sox6<tm1Vlf>/Sox6<tm1Vlf> PMID:11702786
- Ptbp2: Ptbp2<tm1.2Dblk>/Ptbp2<tm1.2Dblk> PMID:24448406
- Mapk8ip3: Mapk8ip3<tm1Plhn>/Mapk8ip3<tm1Plhn> PMID:15572149; Mapk8ip3<tm1Rjd>/Mapk8ip3<tm1Rjd> PMID:12897243; Mapk8ip3<tm1Plhn>/Mapk8ip3<tm1Plhn> PMID:18324732
- Clp1: Clp1<tm1.1Pngr>/Clp1<tm1.1Pngr> PMID:23474986
- Erbb3: Erbb3<tm1Cbm>/Erbb3<tm1Cbm> PMID:9338783; Erbb3<tm2Cbm>/Erbb3<tm2Cbm> PMID:9338783
- Stim1: Stim1<tm1.1Kuro>/Stim1<tm1.1Kuro> PMID:18059272
- Phf14: Phf14<tm1Take>/Phf14<tm1Take> PMID:22730381
- Wnt7b: Wnt7b<tm1Eem>/Wnt7b<tm1Eem> PMID:12361974
- Tie1 (tyrosine kinase with immunoglobulin-like and EGF-like domains 1): Tie1<tm1Sato>/Tie1<tm1Sato> PMID:7596437
- Olig3: Olig3<tm1Qiu>/Olig3<tm1Qiu> PMID:18829970
- Mapk6: Mapk6<tm1Melo>/Mapk6<tm1Melo> PMID:19805361
- Ndst1: Ndst1<tm1Ekf>/Ndst1<tm1Ekf> PMID:10852901
- Gyg1: Gyg1<tm1a(KOMP)Wtsi>/Gyg1<tm1a(KOMP)Wtsi> PMID:28683291
- Vamp5: Vamp5<tm1(KOMP)Vlcg>/Vamp5<tm1(KOMP)Vlcg> PMID:29330887; Vamp5<tm1(KOMP)Vlcg>/Vamp5<+> PMID:29330887
- Zeb1: Zeb1<tm2Yhi>/Zeb1<tm2Yhi> PMID:9389660; Zeb1<tm1.2Mpst>/Zeb1<tm1.2Mpst> PMID:28176446
- Rspo2: Rspo2<tm1Suda>/Rspo2<tm1Suda> PMID:19233133
- Acan: Acan<cmd-Bc>/Acan<cmd-Bc>
- Fbxo45: Fbxo45<tm1Kei>/Fbxo45<tm1Kei> PMID:19398581
- Nell1: Nell1<l7R6-6R>/Nell1<l7R6-6R> PMID:16537572
- Dbx1: Dbx1<tm1Tmj>/Dbx1<tm1Tmj> PMID:20680010
- Cux1: Cux1<tm1Mbu>/Cux1<tm1Mbu> PMID:11544187
- Adra2b: Adra2b<tm1Gsb>/Adra2b<tm1Gsb> PMID:20729197
- Atf2: Atf2<tm1Sis>/Atf2<tm1Sis> PMID:10364225; Atf2<tm1Glm>/Atf2<tm1Sis> PMID:10364225
- Uncx: Uncx<tm1Akis>/Uncx<tm1Akis> PMID:10804169; Uncx<tm1Pgr>/Uncx<tm1Pgr> PMID:10804168
- Tmtc3 (transmembrane and tetratricopeptide repeat containing 3): Tmtc3<Gt(JST185)Byg>/Tmtc3<Gt(JST185)Byg> PMID:21956870
- Hhip (Hedgehog-interacting protein): Hhip<tm1Amc>/Hhip<tm1Amc> PMID:12569124
- Nfib: Nfib<tm1Hsch>/Nfib<tm1Hsch> PMID:11850179
- Bmper: Bmper<tm1Emdr>/Bmper<tm1Emdr> PMID:18789316
- Col27a1: Col27a1<tm1.2Rpbh>/Col27a1<tm1.2Rpbh> PMID:22206015
- Mcrip1: Mcrip1<tm1(KOMP)Vlcg>/Mcrip1<tm1(KOMP)Vlcg> PMID:31240265
- Rcn3: Rcn3<tm1Rzm>/Rcn3<tm1Rzm> PMID:26252542
- Pth1r (parathyroid hormone 1 receptor): Pth1r<tm1Hmk>/Pth1r<tm1Hmk> PMID:10696074
- Adam17: Adam17<tm1Imx>/Adam17<tm1Imx> PMID:11254358
- Pthlh (parathyroid hormone-like peptide): Pthlh<tm1Hmk>/Pthlh<tm1Hmk> PMID:15162506; Pthlh<tm1Hmk>/Pthlh<tm1Hmk> PMID:8314082
- Th: Th<tm1Tna>/Th<tm1Tna> PMID:7592982
- Nr3c1: Nr3c1<tm1Ljm>/Nr3c1<tm1Ljm> PMID:12495930; Nr3c1<tm1Gsc>/Nr3c1<tm1Gsc> PMID:12495930
- Pdgfra: Pdgfra<tm5Sor>/Pdgfra<tm5Sor> PMID:11782318
- Pdpn: Pdpn<tm1Mcws>/Pdpn<tm1Mcws> PMID:12654292; Pdpn<tm1Bwd>/Pdpn<tm1Bwd> PMID:16738320
- Wnt5a: Wnt5a<tm1Amc>/Wnt5a<tm1Amc> PMID:12142021
- Prdm16: Prdm16<csp1>/Prdm16<csp1> PMID:20007998
- Pou3f1: Pou3f1<tm1Rsd>/Pou3f1<tm1Rsd> PMID:8698235
- Gnb1: Gnb1<Gt(prvSStrap)4B8Yiw>/Gnb1<Gt(prvSStrap)4B8Yiw> PMID:20186915
- Sox10: Sox10<tm1Weg>/Sox10<tm1Weg> PMID:11156606
- Nrg1: Nrg1<tm1Lwr>/Nrg1<tm1Lwr> PMID:10707974
- cab: cab/cab PMID:3856887
- Slc17a6: Slc17a6<tm1Lex>/Slc17a6<tm1Lex> PMID:17108179; Slc17a6<tm1.1Kldr>/Slc17a6<tm1.1Kldr> PMID:17122055
- Ep300: Ep300<tm1Reck>/Ep300<+> PMID:14517255
- Cilk1: Cilk1<tm1.1Zfu>/Cilk1<tm1.1Zfu> PMID:28380258
- Foxm1: Foxm1<tm1Cle>/Foxm1<tm1Cle> PMID:9843684
- Met: Met<tm1Cpo>/Met<tm2Cpo> PMID:8898205; Met<tm2Kln>/Met<tm2Kln> PMID:11430831
- Fbxw7: Fbxw7<tm1.1Iken>/Fbxw7<+> PMID:29386660
- Ybx1: Ybx1<tm1Ley>/Ybx1<tm1Ley> PMID:15899865
- Col25a1: Col25a1<tm1.1Tiwa>/Col25a1<tm1.1Tiwa> PMID:24453327
- Thap11: Thap11<em1Poche>/Thap11<em1Poche> PMID:35013307
- Madd: Madd<tm1Ytk>/Madd<tm1Ytk> PMID:11359932
- Lrp4: Lrp4<mitt>/Lrp4<mitt> PMID:17119023; Lrp4<mte>/Lrp4<mte> PMID:17119023
- Myog: Myog<tm1Whk>/Myog<tm1Whk> PMID:8393145; Myog<tm1Whk>/Myog<tm1Whk> PMID:10696067
- Hells: Hells<tm1Rarc>/Hells<tm1Rarc> PMID:15105378
- Rhot1: Rhot1<tm1.2Jmsu>/Rhot1<tm1.2Jmsu> PMID:25136135
- Jarid2: Jarid2<Gt(ROSA)1Gel>/Jarid2<Gt(ROSA)1Gel> PMID:10807864
- Mylpf: Mylpf<tm1Jdp>/Mylpf<tm1Jdp> PMID:17356007
- Clcn7: Clcn7<tm1.1Lex>/Clcn7<tm1.1Lex> PMID:20448277
- Sfn: Sfn<Er>/Sfn<Er> PMID:479550
- Hspg2: Hspg2<tm1Nid>/Hspg2<tm1Nid> PMID:10545953
- Ripply2: Ripply2<tm1Asas>/Ripply2<tm1Asas> PMID:17531978
- Runx2: Runx2<tm1Kish>/Runx2<tm1Kish> PMID:9182763; Runx2<tm1Mjo>/Runx2<tm1Mjo> PMID:9182764
- Igf1r: Igf1r<tm1Arge>/Igf1r<tm1Arge> PMID:8402901; Igf1r<tm1.2Mhz>/Igf1r<tm1.2Mhz> PMID:10875258; Igf1r<tm2.1Arge>/Igf1r<tm2.1Arge> PMID:22159122
- Pdgfb: Pdgfb<tm1Cbet>/Pdgfb<tm1Cbet> PMID:7958863
- Snx5: Snx5<Gt(XA155)Byg>/Snx5<Gt(XA155)Byg> PMID:23526992
- Slc5a3: Slc5a3<tm1Skc>/Slc5a3<tm1Skc> PMID:16174787
- Foxg1: Foxg1<tm1M>/Foxg1<tm1M> PMID:7605629
- Abca3: Abca3<tm1Frm>/Abca3<tm1Frm> PMID:17142808; Abca3<tm1Nina>/Abca3<tm1Nina> PMID:17267394; Abca3<tm1Holz>/Abca3<tm1Holz> PMID:17577581
- C9orf72: C9orf72<tm1Eggn>/C9orf72<tm1Eggn> PMID:27412785; C9orf72<tm1Eggn>/C9orf72<+> PMID:27412785; C9orf72<tm1.1Eggn>/C9orf72<tm1.1Eggn> PMID:27412785; 1 more
- Gcn1: Gcn1<em2Itohk>/Gcn1<em2Itohk> PMID:32324833
- Tbx1: Tbx1<tm1Pa>/Tbx1<tm1Pa> PMID:11242110
- Cadps: Cadps<tm1Bros>/Cadps<tm1Bros> PMID:15820695
- Sox5 (SRY (sex determining region Y)-box 5): Sox5<tm1Vlf>/Sox5<tm1Vlf> PMID:11702786
- Gskip: Gskip<tm1.2Ekn>/Gskip<tm1.2Ekn> PMID:26582204
- Fendrr (Foxf1 adjacent non-coding developmental regulatory RNA): Fendrr<tm1Vlcg>/Fendrr<tm1Vlcg> PMID:24381249
- Sftpb (surfactant associated protein B): Sftpb<tm1Jaw>/Sftpb<tm1Jaw> PMID:7644495
- Yy1: Yy1<tm1Yshi>/Yy1<tm2Yshi> PMID:16611997
- Eif4e2: Eif4e2<tm1.1Nso>/Eif4e2<tm1.1Nso> PMID:22751931
- Carm1: Carm1<tm1Mtb>/Carm1<tm1Mtb> PMID:12756295
- Pax6: Pax6<Sey>/Pax6<Sey> PMID:7649798
- Mia3: Mia3<tm1Lex>/Mia3<tm1Lex> PMID:21606205
- Itgb4: Itgb4<tm1Efu>/Itgb4<tm1Efu> PMID:8707838
- Crppa: Crppa<m1Ddg>/Crppa<m1Ddg> PMID:23217742
- Cebpa: Cebpa<tm1Kgx>/Cebpa<tm1Kgx> PMID:8798745
- Igf2r: Igf2r<tm1Wag>/Igf2r<+> PMID:7984240; Igf2r<tm1Wag>/Igf2r<tm1Wag> PMID:7984240; Igf2r<tm1Stw>/Igf2r<+> PMID:8001817
- Cacna1a: Cacna1a<tm3Maag>/Cacna1a<tm3Maag> PMID:19104150
- Pcmt1: Pcmt1<tm1Shs>/Pcmt1<tm1Shs> PMID:9482793
- Inpp5d: Inpp5d<tm1Dmt>/Inpp5d<tm1Dmt> PMID:21421839; Inpp5d<el20>/Inpp5d<el20> PMID:21421839
- Mafb: Mafb<tm1Mhs>/Mafb<tm1Mhs> PMID:14513037
- Pdgfa: Pdgfa<tm1Cbet>/Pdgfa<tm1Cbet> PMID:14522834
- Caprin1: Caprin1<tm1Mtok>/Caprin1<tm1Mtok> PMID:20861386
- Snap25: Snap25<tm1Mcw>/Snap25<tm1Mcw> PMID:11753414
- Tcf21: Tcf21<tm1Jrt>/Tcf21<tm1Jrt> PMID:10572052
- Atoh1: Atoh1<tm1Hzo>/Atoh1<tm1Hzo> PMID:9367153; Atoh1<tm2Hzo>/Atoh1<tm2Hzo> PMID:10662643
- Morf4l1: Morf4l1<tm1Kto>/Morf4l1<tm1Kto> PMID:15798182
- Sp3: Sp3<tm1Sus>/Sp3<tm1Sus> PMID:10675334
- Mycn: Mycn<tm1Nagy>/Mycn<tm2.1Nagy> PMID:9635194
- Lgr5 (leucine rich repeat containing G protein coupled receptor 5): Lgr5<tm1Ah>/Lgr5<tm1Ah> PMID:15509778; Lgr5<tm1Ah>/Lgr5<tm1Ah> PMID:17934449
- Nubp1: Nubp1<m1Nisw>/Nubp1<m1Nisw> PMID:23028652
- Ryr1: Ryr1<tm1Tno>/Ryr1<tm1Tno> PMID:7515481
- Fst: Fst<tm1Zuk>/Fst<tm1Zuk> PMID:7885475
- Lmnb1: Lmnb1<Gt(XA130)Byg>/Lmnb1<Gt(XA130)Byg> PMID:15232008; Lmnb1<tm1Yxz>/Lmnb1<tm1Yxz> PMID:22116031
- Fgf9: Fgf9<tm1Dor>/Fgf9<tm1Dor> PMID:11493531
- Musk: Musk<tm1Gdy>/Musk<tm1Gdy> PMID:8653786; Musk<tm1.2Ics>/Musk<tm1.2Ics> PMID:25810523
- Foxc1: Foxc1<ch>/Foxc1<ch>

Identifier: MP:0001953
Parent terms: is a decreased respiration
